GO term: oxidoreductase activity, acting on peroxide as acceptor
Species: Homo sapiens
Database: Gene Ontology annotations
Description: Catalysis of an oxidation-reduction (redox) reaction in which the peroxide group acts as a hydrogen or electron acceptor.
Identifier: GO:0016684
Parent terms: is a oxidoreductase activity
Child terms with annotated genes: peroxidase activity (49)
Aspect: molecular function
Evidence codes: IBA biological aspect of ancestor; IDA direct assay; IEA electronic annotation; IMP mutant phenotype; ISS sequence or structural similarity

Genes annotated directly (6):
- SESN1 (sestrin 1): enables, IBA
- PARK7 (Parkinsonism associated deglycase): enables, IDA PMID:24567322; IBA
- SESN3 (sestrin 3): enables, IBA
- CAT (catalase): enables, ISS; IEA
- SESN2 (sestrin 2): enables, IBA
- PXDN (peroxidasin): enables, IDA (part of collagen fibril organization) PMID:22842973; IDA PMID:22842973; IDA PMID:27697841; IMP PMID:32571911; 1 more

Further genes annotated to more specific terms (45):
ALOX5AP, CLIC2, CP, CYGB, DUOX2, EPX, GPX1, GPX2, GPX3, GPX4, GPX5, GPX6, GPX7, GPX8, GSTA1, GSTA2, GSTK1, GSTM2, GSTM3, GSTP1, GSTT1, GSTZ1, HBA1, HBB, IPCEF1,
LPO, LTC4S, MB, MGST1, MGST2, MGST3, MPO, PRDX1, PRDX2, PRDX3, PRDX4, PRDX5, PRDX6, PTGES, PTGS1, PTGS2, PXDNL, SELENOF, TPO, TXNRD1
